Organism: Homo sapiens
Source: Enrichr library DSigDB
Set type: genes related to a drug: targets, kinase assay hits, perturbation signatures and literature links
Resource: http://tanlab.ucdenver.edu/DSigDB/DSigDBv1.0/

Genes (13):
- ALDH1A1 (aldehyde dehydrogenase 1 family member A1)
- CXCL8 (C-X-C motif chemokine ligand 8)
- CYP1A1 (cytochrome P450 family 1 subfamily A member 1)
- INS (insulin)
- MAPK1 (mitogen-activated protein kinase 1)
- MAPK3 (mitogen-activated protein kinase 3)
- NRG1 (neuregulin 1)
- PLA2G4A (phospholipase A2 group IVA)
- PTGS2 (prostaglandin-endoperoxide synthase 2)
- SOD2 (superoxide dismutase 2)
- TNF (tumor necrosis factor)
- VDR (vitamin D receptor)
- VEGFA (vascular endothelial growth factor A)

Set: 1,1,1-trifluorohenicosa-6,9,12,15-tetraen-2-one CTD 00002973
